Transcription factor: MAFF (MAF bZIP transcription factor F)
Species: Homo sapiens
Database: DoRothEA
Confidence scale: A (highest, curated) to E (lowest, predicted from motifs or co-expression)

Confidence C, positive mode of regulation (42):
RABGAP1L, DAAM1, RAPGEF5, ARID5B, RGS3, PLXNA2, SLC8A1, PHLDB2, WWP2, SMOX, FMN1, DST, SEC14L1, BCAS3, CYTH1, JMJD1C, VGLL4, RAPGEF1, TIAM2, PDLIM5, CCDC150, PDE4D, CHN2, TJP2, DLG2,
CD55, PRKAG2, TLN2, PRKCH, CCSER1, ARHGEF3, BHLHE40, PDE4B, FLNB, CTNND2, CPEB4, PALLD, OXTR, TBC1D14, TEC, LRP1B, CDK14
